flhDC iModulon
Escherichia coli K-12 MG1655, iModulonDB, dataset precise815

Regulator: Crp and H-NS and QseB and AcrR and Fur and FliZ and HdfR and IHF and LrhA and OmpR and RcsAB and YjjQ
Category: Motility
Overlap with the known regulon: precision 100%, recall 100%
Method: independent component analysis of an RNA expression compendium
Expression variance explained: 0.11%

Member genes:
- flhC (b1891): DNA-binding transcriptional dual regulator FlhC [Transcription]
- flhD (b1892): DNA-binding transcriptional dual regulator FlhD [Transcription]
